# EBF3 (EBF transcription factor 3) (part 2 of 4)

Organism: Homo sapiens
Source: UniBind robust binding sites
Method: ChIP-seq peaks with a well-placed motif match, within 1000 bases of a transcription start site; from most of the collection's experiments

Genes with a site, most supported first, continued:
ENSG00000279976, AC073578.2, ENSG00000256209, SFSWAP, PUS1, ENSG00000255992, ANKLE2, GOLGA3, ZNF605, LOC124903064, ZNF26, ZNF84, ZNF84-DT, ZNF891, ZNF10, ENSG00000256825, ENSG00000238132, MPHOSPH8, PSPC1, ZMYM5, AL355001.2, ZMYM2, ENSG00000289235, ENSG00000260131, CRYL1,
EEF1AKMT1, XPO4, SAP18, LOC124900339, SKA3, MRPL57, ZDHHC20, MICU2, SACS, TNFRSF19, PCOTH, SPATA13, LOC105370295, MTMR6, RNF6, AL138966.2, RPL21, ENSG00000234772, ENSG00000275294, RASL11A, MTIF3, ENSG00000289827, LNX2, LINC00543, PAN3,
ENSG00000261485, POMP, ENSG00000289569, SLC7A1, UBL3, ENSG00000232117, LINC00385, KATNAL1, LINC00426, HMGB1, AL353648.1, USPL1, ALOX5AP, ENSG00000237879, TEX26-AS2, ENSG00000286286, HSPH1, N4BP2L2, NBEA, SPART-AS1, SPART, RFXAP, ALG5, EXOSC8, SUPT20H,
UFM1, LINC00571, ENSG00000230710, SLC25A15, KBTBD6, KBTBD6-DT, MTRF1, NAA16, DGKH, ENSG00000271216, DNAJC15, CCDC122, LACC1, ENSG00000226519, SMIM2-AS1, TSC22D1, ENSG00000225727, ENSG00000237585, LOC105370185, TPT1, ENSG00000170919, SLC25A30, ENSG00000251015, COG3, SIAH3,
ESD, MED4, RB1, RB1-DT, LPAR6, RCBTB2, AL157813.1, ENSG00000289900, CYSLTR2, FNDC3A, CAB39L, SETDB2, RCBTB1, SPRYD7, TRIM13, MIR3613, ENSG00000176124, GUCY1B2, INTS6, RPS4XP16, INTS6-AS1, WDFY2, TMEM272, ENSG00000285444, ATP7B,
ALG11, NEK5, LOC101929657, MRPS31P5, THSD1, VPS36, CKAP2, CKAP2-DT, ENSG00000290856, ENSG00000250299, ENSG00000273784, SUGT1, SUGT1-DT, MIR759, ENSG00000288765, RNA5SP30, ENSG00000271190, ENSG00000223815, TDRD3, ENSG00000229910, BORA, MZT1, DIS3, PIBF1, RNY1P5,
ENSG00000289644, TBC1D4, COMMD6, LMO7, LOC124903183, CLN5, ENSG00000283208, RBM26, RBM26-AS1, NDFIP2, NDFIP2-AS1, SPRY2, ENSG00000231222, SLITRK5, MIR4500HG, ENSG00000288552, AL354811.2, GPC6-AS1, ENSG00000289204, GPR180, DZIP1, UGGT2, MBNL2, ENSG00000286334, IPO5,
FARP1, ENSG00000260992, UBAC2, UBAC2-AS1, GPR18, TM9SF2, ENSG00000280734, CLYBL, GGACT, TMTC4, NALCN, MIR4705, BIVM, ENSG00000275502, LIG4, ENSG00000279237, RAB20, NAXD, NAXD-AS1, ING1, ANKRD10, ARHGEF7, AL353704.1, AL139384.2, MCF2L,
ENSG00000235280, ENSG00000289354, AL356740.3, F10, PROZ, PCID2, CUL4A, ENSG00000260910, CDC16, UPF3A, CHAMP1, ENSG00000229723, TTC5, AL356019.1, CCNB1IP1, PARP2, AL355075.4, RPPH1, OSGEP, APEX1, PNP, AL355075.3, METTL17, LOC101929718, NDRG2,
ARHGEF40, ZNF219, TMEM253, SUPT16H, LOC107984643, CHD8, METTL3, TRAJ57, TRAJ56, TRAJ42, TRAJ41, TRAJ27, TRAJ4, TRAJ3, DAD1, ABHD4, AC243965.2, LRP10, RBM23, ENSG00000237054, HAUS4, MIR4707, AJUBA, ENSG00000258457, ENSG00000259132,
ENSG00000280129, CDH24, LOC105370705, ACIN1, HOMEZ, PABPN1, SLC22A17, EFS, NGDN, ZFHX2, AP1G2, JPH4, DHRS4, DHRS4-AS1, DHRS4L1, CARMIL3, NRL, PCK2, DCAF11, EMC9, REC8, TM9SF1, ENSG00000288820, MDP1, ENSG00000260669,
GMPR2, NEDD8, NEDD8-MDP1, ADCY4, NFATC4, NYNRIN, CBLN3, G2E3, COCH, AP4S1, STRN3, HEATR5A, HEATR5A-DT, NUBPL, ENSG00000257155, ENSG00000258474, ARHGAP5, ENSG00000258655, SPTSSA, EAPP, SNX6, BAZ1A-AS1, BAZ1A, PPP2R3C, PRORP,
ENSG00000258790, PSMA6, RALGAPA1, BRMS1L, AL162311.3, EWSR1P2, MIA2, MIA2-AS1, DORIP1, ENSG00000258633, PRPF39, PRPF39-DT, FKBP3, RPS29, RN7SL1, LRR1, DNAAF2, KLHDC2, SOS2, L2HGDH, DMAC2L, CDKL1, AL359397.1, ATL1, SAV1,
ENSG00000289866, NIN, TRIM9, GNG2, NID2, PTGER2, ENSG00000289424, TXNDC16, GPR137C, PSMC6, GNPNAT1, GNPNAT1-DT, FERMT2, AL352979.4, AL365295.1, CNIH1, GMFB, CGRRF1, SAMD4A, SOCS4, WDHD1, MAPK1IP1L, LGALS3, DLGAP5, ATG14,
AP5M1, EXOC5, JKAMP, L3HYPDH, CCDC175, PCNX4, PCNX4-DT, DHRS7, PPM1A, C14orf39, TRMT5, SLC38A6, CDC50B, LINC03033, LINC01303, WDR89, LOC105370532, AL161756.1, MTHFD1, ENSG00000234911, AKAP5, HSPA2, HSPA2-AS1, PLEKHG3, SPTB,
CHURC1-FNTB, CHURC1, MAX, LINC02324, FUT8, ENSG00000276116, GPHN, AL359232.1, PALS1, ATP6V1D, EIF2S1, PLEKHH1, ARG2, VTI1B, ENSG00000274666, ENSG00000258623, ZFP36L1, ENSG00000289626, ACTN1, DCAF5, EXD2, PLEKHD1, AL157996.2, CCDC177, SUSD6,
SRSF5, LOC646548, SLC8A3, COX16, MED6, TTC9, ENSG00000275630, PCNX1, SIPA1L1, AL392024.1, DPF3, DCAF4, ZFYVE1, PAPLN, ACOT2, ACOT4, ENSG00000288797, DNAL1, PNMA1, MIR4505, PTGR2, ENSG00000258653, ZNF410, COQ6, FAM161B,
BBOF1, ENTPD5, ABCD4, ENSG00000258425, FCF1, AREL1, DLST, RPS6KL1, PGF, ACYP1, ZC2HC1C, NEK9, AL049780.2, TMED10, AL691403.2, AF111167.1, ENSG00000289340, FOS, ENSG00000259687, TTLL5, ERG28, TGFB3, IFT43, GPATCH2L, AC016526.4,
AF111169.3, ANGEL1, AF111169.2, IRF2BPL, AC007686.3, AC007686.5, TMEM63C, TMED8, SAMD15, AHSA1, SPTLC2, SNW1, SLIRP-OT1, ADCK1, NRXN3, CEP128, TSHR, GTF2A1, GTF2A1-AS1, STON2, ENSG00000258675, GALC, SPATA7, PTPN21, AL162171.1,
ZC3H14, FOXN3, FOXN3-AS1, PSMC1, NRDE2, ENSG00000275198, CALM1, AL096869.3, AL139193.1, TTC7B, LINC02321, RPS6KA5, DGLUCY, ATXN3, CPSF2, NDUFB1, GOLGA5, LINC02287, CHGA, ITPK1, LYSET, MOAP1, ENSG00000259066, UBR7, GON7,
BTBD7, UNC79, IFI27L2, DICER1, DICER1-AS1, SYNE3-AS1, GLRX5, SNHG10, SCARNA13, C14orf132, BDKRB2, ENSG00000258691, ATG2B, GSKIP, AK7, PAPOLA, ENSG00000260806, AL137786.3, EML1, WARS1, WDR25, RN7SKP92, BEGAIN, AL163974.1, ENSG00000289278,
MEG3, ENSG00000275134, PPP2R5C, ENSG00000259088, AL118558.3, ENSG00000289482, HSP90AA1, ZNF839, MIR4309, RCOR1, RPL23AP11, AMN, CDC42BPB, TNFAIP2, ENSG00000259717, ENSG00000289917, RPSAP5, MARK3, AL049840.5, PPP1R13B, PPP1R13B-DT, ATP5MJ, KIF26A, ENSG00000258748, LINC02691,
C14orf180, AL583722.3, INF2, ADSS1, ENSG00000279140, LOC124903398, PACS2, BRF1, TEX22, AL928654.2, TEDC1, IGHJ2, IGHJ1, IGHJ1P, IGHD7-27, IGHJ2P, IGHJ3, ENSG00000289536, ENSG00000254279, IGHV3-30-2, IGHV3-33-2, IGHV3-48, IGHV3-53, IGHV3-66, HERC2P2,
NIPA1, NIPA2, MKRN3, AC090983.1, SNRPN, ENSG00000214265, SNURF, MIR4715, GABRB3, APBA2, AC174469.1, NSMCE3, LCIIAR, TJP1, AC022613.2, LINC02249, ARHGAP11B-DT, ARHGAP11B, FAN1, MTMR10, ENSG00000259720, TRPM1, LINC02352, KLF13, CHRNA7,
FMN1, LOC105370759, AC009268.3, EMC7, PGBD4, KATNBL1, LPCAT4, GOLGA8A, GOLGA8B, AQR, ZNF770, DPH6, DPH6-DT, LINC02345, LINC01852, SPRED1, TSLIG3B, RASGRP1, AC022929.1, LOC105370777, ENSG00000259269, FSIP1, LOC105370941, EIF2AK4, ENSG00000259409,
BMF, ENSG00000137843, PAK6-AS1, ENSG00000259307, INAFM2, CCDC9B, KNSTRN, IVD, CHST14, CCDC32, RPUSD2, KNL1, RAD51, RAD51-AS1, DNAJC17, ZFYVE19, RHOV, ENSG00000274798, ENSG00000251161, INO80, EXD1, CHP1, OIP5-AS1, OIP5, NUSAP1,
ITPKA, LTK, TYRO3, ENSG00000259838, LOC105370791, MGA, MAPKBP1, AC073657.1, JMJD7-PLA2G4B, JMJD7, AC020659.2, LOC105370792, EHD4, PLA2G4E-AS1, TMEM87A, GANC, ZNF106, HAUS2, LRRC57, ENSG00000285942, STARD9, AC090510.4, TTBK2, UBR1, CCNDBP1,
AC068724.1, LOC124903478, EPB42, TP53BP1, MAP1A, PDIA3, CATSPER2P1, ELL3, SERF2, MIR1282, WDR76, FRMD5, GOLM2, ENSG00000289277, CTDSPL2, ENSG00000259595, EIF3J, EIF3J-DT, SPG11, SORD, AC051619.4, SHF, AC051619.7, AC051619.8, SLC28A2-AS1,
AC051619.11, AFG2B, ENSG00000259354, BLOC1S6, ENSG00000260170, LOC105370802, SEMA6D, ENSG00000287439, DUT, DUT-AS1, CEP152, ENSG00000259700, SHC4, EID1, SECISBP2L, GALK2, DTWD1, FAM227B, GABPB1, ENSG00000244879, GABPB1-IT1, USP8, TRPM7, LOC128092252, SPPL2A,
AP4E1, ENSG00000273674, AC020891.3, GLDN, DMXL2, SCG3, TMOD3, AC090971.1, MAPK6, LEO1, MAPK6-DT, AC023906.3, MYO5C, ENSG00000260618, ONECUT1, RSL24D1, RAB27A, AC018926.2, AC018926.1, CCPG1, TEX9, LINC03065, TCF12, ENSG00000285253, TCF12-DT,
HNRNPA3P11, CGNL1, POLR2M, ENSG00000199730, ADAM10, ENSG00000286897, CCNB2, MYO1E, GTF2A2, BNIP2, ENSG00000259238, ENSG00000273721, RORA, ENSG00000259564, VPS13C, ENSG00000259251, TLN2, RAB8B, USP3, USP3-AS1, SNX1, CIAO2A, LOC124900364, CSNK1G1, PCLAF,
ENSG00000259316, TRIP4, ZNF609, ANKDD1A, SPG21, MTFMT, AC013553.3, RASL12, PDCD7, CLPX, CILP, PARP16, RNU5A-1, IGDCC3, HACD3, SLC24A1, INTS14, AC011939.2, DENND4A, ENSG00000289992, RAB11A, DIS3L, TIPIN, MAP2K1, SNAPC5,
MIR4512, SMAD3, AAGAB, IQCH, C15orf61, IQCH-AS1, MAP2K5, MAP2K5-DT, CLN6, ENSG00000260007, ITGA11, CORO2B, ENSG00000271232, ANP32A, EWSAT1, GLCE, ENSG00000245750, LINC02205, ENSG00000259532, LRRC49, THSD4, CT62, MYO9A, PKM, PARP6,
HEXA, HEXA-AS1, ENSG00000260729, ARIH1, ENSG00000261423, BBS4, HIGD2B, ADPGK, NEO1, CD276, STRA6, AC023300.1, CCDC33, UBL7, UBL7-DT, ARID3B, ENSG00000275527, CLK3, AC100835.1, EDC3, CYP1A1, ENSG00000261606, ULK3, SCAMP2, MPI,
FAM219B, COX5A, SCAMP5, PRMT2IP, COMMD4, NEIL1, ENSG00000275645, MAN2C1, ENSG00000260274, PTPN9, SNUPN, ENSG00000260235, IMP3, AC105020.6, SNX33, LOC101929408, UBE2Q2, FBXO22, ETFA, ISL2, SCAPER, PSTPIP1, TSPAN3, LOC105370906, LINGO1,
ADAMTS7P3, AC104758.2, CIB2, AC090260.1, IREB2, PSMA4, CHRNA5, ENSG00000259555, ENSG00000238166, MORF4L1, CTSH, TMED3, MTHFS, ENSG00000288592, ZFAND6, ARNT2-DT, ARNT2, AC016705.3, ABHD17C, TLNRD1, ENSG00000277782, AC026956.2, EFL1, SAXO2, RPS17,
ENSG00000278013, ENSG00000284803, CPEB1, ENSG00000260836, AP3B2, SNHG21, AC105339.6, WHAMM, RAMAC, C15orf40, ENSG00000288850, BTBD1, MIR4515, ENSG00000259404, ENSG00000259609, ENSG00000291062, UBE2Q2P1, LINC00933, ENSG00000291028, ZSCAN2, ENSG00000176700, ENSG00000291159, WDR73, ENSG00000286505, PDE8A,
ENSG00000291212, AKAP13, MIR7706, KLHL25, MRPS11, MRPL46, DET1, ENSG00000173867, HAPLN3, MFGE8, FANCI, MIR9-3, LOC105371031, TICRR, WDR93, PEX11A, MESP2, ANPEP, AP3S2, ZNF710, IDH2, ENSG00000259685, RN7SL346P, SEMA4B, GDPGP1,
CIB1, ENSG00000284626, TTLL13, ENSG00000261147, NGRN, ENSG00000275674, ZNF774, IQGAP1, BLM, CRTC3-AS1, MAN2A2, UNC45A, HDDC3, RCCD1, ENSG00000258384, PRC1, VPS33B, VPS33B-DT, AC068831.6, ENSG00000284946, AC123784.1, CRAT37, SLCO3A1, AC116903.1, AC091544.7,
FAM174B, AC106028.2, AC106028.4, CHD2, MIR3175, ENSG00000258627, ENSG00000258754, ENSG00000259424, AC118658.1, LUNAR1, TTC23, LRRC28, AC015660.5, LYSMD4, ENSG00000259363, DNM1P46, SPATA41, CERS3, LINS1, ASB7, CHSY1, SNRPA1, SNRPA1-DT, LINC02348, TM2D3,
ENSG00000289028, TARS3, UBE2Q2P13, LUC7L, FAM234A, ARHGDIG, MRPL28, PGAP6, RPL23AP5, NME4, DECR2, CAPN15, ENSG00000277142, PIGQ, NHLRC4, METTL26, WDR90, ENSG00000228201, RHBDL1, FBXL16, HAGHL, CCDC78, CIAO3, MSLNL, LMF1,
UBE2I, AC120498.9, UNKL, UNKL-AS1, UQCC4, PERCC1, CCDC154, AL031600.3, ENSG00000280062, TMEM204, IFT140, MAPK8IP3, HAGH, FAHD1, MSRB1, RPS2, ENSG00000255198, SNORA78, GFER, ZNF598, NHERF2, NTHL1, TSC2, RAB26, TRAF7,
SNORD60, SNHG19, ENSG00000281010, MLST8, E4F1, ECI1, RNPS1, ENSG00000260778, ABCA3, ABCA17P, CCNF, TEDC2, ENSG00000260874, TEDC2-AS1, CEMP1, MIR3178, ENSG00000215154, LOC652276, KCTD5, ENSG00000279901, LOC101929566, FLYWCH2, ENSG00000289222, KREMEN2, PAQR4,
HCFC1R1, THOC6, LOC124900372, ZNF205, ZNF213, ZNF213-AS1, OR1F1, ZNF200, LINC00921, ENSG00000290183, ZNF263, TIGD7, ZNF75A, AC025283.2, ZNF174, ZSCAN32, DNASE1, LINC01569, TFAP4, ENSG00000288935, GLIS2, GLIS2-AS1, PAM16, DNAJA3, HMOX2,
NMRAL1, CDIP1, UBALD1, MGRN1, DNAAF8, ANKS3, ROGDI, ENSG00000285952, UBN1, GLYR1, ALG1, NAGPA, EEF2KMT, AC026458.2, ENSG00000260338, TMEM114, RN7SL743P, RNU7-63P, ABAT, ENSG00000140650, TMEM186, CARHSP1, CARHSP1-DT, HAPSTR1, EMP2,
NUBP1, ENSG00000289073, DEXI, SOCS1, APOLTP, LITAF, TXNDC11, RSL1D1, ENSG00000263307, SNX29, NPIPB2, CPPED1, ERCC4, MIR193BHG, BFAR, NOMO1, PDXDC1, BMERB1, NDE1, MARF1, MIR484, ABCC1, ENSG00000279729, AC009152.6, AC009152.1,
XYLT1, NOMO2, RPS15A, ARL6IP1, ENSG00000260342, SMG1, ENSG00000260352, TMC7, COQ7, COQ7-DT, ENSG00000260430, SYT17, VPS35L, KNOP1, IQCK, REXO5, ERI2, DCUN1D3, DNAH3, LDAF1, SMG1P3, ENSG00000291073, ENSG00000258186, METTL9, UQCRC2,
AC092119.2, PDZD9, EEF2K, SMG1P1, RRN3P3, ENSG00000291060, HS3ST2, LOC107984851, ENSG00000280400, USP31, AC099482.2, NDUFAB1, PALB2, DCTN5, PLK1, RBBP6, LINC01567, LINC02175, ZKSCAN2, ZKSCAN2-DT, KDM8, NSMCE1, NSMCE1-DT, GTF3C1, KATNIP,
XPO6, SBK1, LOC124903670, CLN3, ENSG00000261832, SGF29, AC020765.2, ATXN2L, AC145285.3, AC145285.6, SH2B1, AC133550.3, ATP2A1, ATP2A1-AS1, RABEP2, NFATC2IP, SPNS1, ENSG00000261067, ENSG00000291188, ENSG00000284685, LOC101928188, AC009093.4, QPRT, KIF22, MAZ,
AC009133.4, PRRT2, ENSG00000238045, ENSG00000280893, PAGR1, ENSG00000281348, CDIPT, CDIPTOSP, AC120114.2, SEZ6L2, ASPHD1, KCTD13, ENSG00000247735, TMEM219, HIRIP3, INO80E, LOC112694756, ALDOA, AC093512.1, TBX6, MAPK3, ENSG00000261416, ZNF48, ZNF771, SEPHS2,
ZNF768, ENSG00000278922, ZNF764, ZNF785, AC093249.2, ZNF689, ENSG00000289491, ENSG00000288983, PRR14, FBRS, SRCAP, SRCAP-AS1, RNF40, CFAP119, ENSG00000280211, ZNF629, MIR762HG, MIR4519, FBXL19, FBXL19-AS1, ORAI3, SETD1A, AC135048.3, STX1B, ZNF668,
AC135050.4, ZNF646, BCKDK, KAT8, AC135050.5, PRSS8, ZNF843, TGFB1I1, ENSG00000280132, KRABD5, ZNF267, LOC105371200, TP53TG3GP, ENSG00000260341, AC018558.2, AC018558.1, ENSG00000269622, C2orf69P1, VPS35, ORC6, MYLK3, GPT2, DNAJA2, DNAJA2-DT, LOC100420642,
LONP2, N4BP1, ENSG00000289119, ZNF423, CNEP1R1, TENT4B, LOC124900375, ADCY7, AC007728.3, CHD9, AKTIP, AC007497.1, RPGRIP1L, FTO, IRX3, RPL31P56, MMP2, LPCAT2, GNAO1-DT, ENSG00000279523, MIR3935, OGFOD1, NUDT21, BBS2, MT2A,
NUP93, NUP93-DT, NLRC5, ENSG00000260148, CPNE2, RSPRY1, PSME3IP1, ARL2BP, PLLP, CX3CL1, CIAPIN1, COQ9, POLR2C, CCDC102A, ADGRG1, KATNB1, KIFC3, USB1, ZNF319, CFAP20, ENSG00000260927, GINS3, AC009118.2, ENSG00000260186, NDRG4,
SETD6, ENSG00000289004, CNOT1, SLC38A7, GOT2, ENSG00000245768, CDH11, BEAN1, CIAO2B, CES2, CES4A, ENSG00000289415, CBFB, B3GNT9, HSF4, ENSG00000265690, NOL3, MATCAP1, E2F4, ELMO3, FBXL9P, TMEM208, SLC9A5, PLEKHG4, TPPP3,
HSD11B2, AC009061.1, ATP6V0D1, ATP6V0D1-DT, RIPOR1, ACD, PARD6A, TSNAXIP1, RANBP10, CENPT, NUTF2, EDC4, DPEP2, DUS2, DDX28, NFATC3, AC020978.4, PLA2G15, SLC7A6, SMPD3, AC099521.3, ZFP90, AC126773.6, TANGO6, SNTB2,
PDF, NIP7, COG8, TERF2, NFAT5, MIR1538, NQO1, NQO1-DT, NOB1, PDXDC2P-NPIPB14P, PDXDC2P, ENSG00000290709, PDPR, EXOSC6, AARS1, DDX19B, ENSG00000260537, DDX19A, DDX19A-DT, ST3GAL2, FCSK, ENSG00000221514, IL34, VAC14, CMTR2,
LOC102723786, ENSG00000261348, ZNF23, ENSG00000247324, ZNF19, PHLPP2, AC009097.4, AP1G1, ATXN1L, ZNF821, AC009127.1, IST1, DHODH, DHX38, TXNL4B, PMFBP1, ZFHX3-AS1, LINC01572, ENSG00000261227, PSMD7, PSMD7-DT, PDPR2P, GLG1, WDR59, AC099508.1,
ZFP1, BCAR1, AC009054.1, CFDP1, AC009163.7, TMEM170A, ENSG00000261717, ENSG00000291051, TMEM231, AC025287.2, ADAT1, CNTNAP4, AC010528.2, ENSG00000287694, MON1B, NUDT7, WWOX, AC092130.1, DYNLRB2, ENSG00000259867, C16orf46, ENSG00000245059, GCSH, ENSG00000260643, ENSG00000284512,
PKD1L2, AC009148.1, ENSG00000289067, CMIP, MIR7854, MPHOSPH6, ENSG00000261029, MBTPS1, ENSG00000260018, TAF1C, KCNG4, MEAK7, COTL1, KLHL36, CRISPLD2, ZDHHC7, AC092275.1, ENSG00000270313, GSE1-AS1, GSE1, GINS2, CLMB, MTHFSD, FLJ30679, ENSG00000243705,
NR3C1P1, ZCCHC14, ZCCHC14-DT, KLHDC4, ENSG00000260498, MIR6775, ENSG00000260443, BANP, ENSG00000260420, AC134312.6, ZC3H18, ENSG00000289151, CYBA, SNAI3, ENSG00000224888, GALNS, TRAPPC2L, ENSG00000205018, ENSG00000261226, ENSG00000256982, ZNF778, ZNF778-DT, ANKRD11, ANKRD11-AS2, ANKRD11-DT,
ENSG00000197912, RPL13, ENSG00000200084, CHMP1A, SPATA33, CDK10, LINC02166, VPS9D1-AS1, VPS9D1, ZNF276, FANCA, SPIRE2, TCF25, ENSG00000267048, TUBB3, AC092143.2, CENPBD1P, AFG3L1P, DRC4, URAHP, PRDM7, LIAT1, LOC105371430, VPS53, GEMIN4,
DBIL5P, GLOD4, MRM3, AC087392.5, NXN, TIMM22, ENSG00000235361, YWHAE, CRK, MYO1C, MIR22HG, WDR81, RPA1, SMYD4, DPH1, OVCA2, AC090617.10, MIR212, MIR132, HIC1, AC090617.1, SMG6, ENSG00000278941, SGSM2, TSR1,
ENSG00000289388, MNT, ENSG00000280280, CLUH, AC005696.1, MIR1253, hsa-mir-1253, CCDC92B, RAP1GAP2, CTNS, SHPK, ENSG00000262304, EMC6, TAX1BP3, CAMKK1, ATP2A3, ZZEF1, CYB5D2, ANKFY1, AC118754.2, ARRB2, GLTPD2, PSMB6, MINK1, RN7SL784P,
RNF167, SLC25A11, SPAG7, AC004771.4, CAMTA2, AC004771.3, ZFP3, ZFP3-DT, ZNF232, ZNF232-AS1, ZNF594, ZNF594-DT, NUP88, RPAIN, AC004148.1, DHX33, ENSG00000262099, PIMREG, MED31, C17orf100, XAF1, ENSG00000215067, RNASEK, BACC1, SLC16A11,
DLG4, ACADVL, PHF23, ELP5, CTDNEP1, ENSG00000224647, PLSCR3, TMEM256, ENSG00000262481, NLGN2, FGF11, ENSG00000272884, ZBTB4, ENSG00000181222, SENP3, EIF4A1, ENSG00000264772, MPDU1, MPDU1-AS1, FXR2, WRAP53, EFNB3, ENSG00000288748, ENSG00000288929, CHD3,
RNF227, KCNAB3, ENSG00000262730, CNTROB, TRAPPC1, ENSG00000279174, ENSG00000214999, ALOXE3, ENSG00000288993, PER1, MIR4521, ENSG00000271002, AURKB, RANGRF, SLC25A35, KRABD2, AC135178.4, RPL26, ENSG00000263809, ENSG00000288750, NDEL1, MYH10, GAS7, ADPRM, TMEM220,
TMEM220-AS1, ENSG00000285220, ZNF18, ENSG00000289910, MAP2K4, RPL21P122, ELAC2, COX10, COX10-DT, PMP22, ENSG00000251537, AC005324.5, TRIM16, ENSG00000227790, ENSG00000290377, PIGL, UBB, SNHG29, ENSG00000277108, LRRC75A, ZNF287, ZNF624, AC098850.2, ENSG00000290979, ENSG00000260328,
AC104024.3, FLCN, ENSG00000264187, RASD1, DRC3, TOM1L2, GID4, ATPAF2, DRG2, MIEF2, SHMT1, EVPLL, FOXO3B, ZNF286B, TVP23B, PRPSAP2, ENSG00000265185, ENSG00000263934, EPN2, B9D1, AC124066.1, MAPK7, MFAP4, RNF112, ALDH3A2,
ULK2, AC015726.2, AKAP10, AC087393.2, USP22, DHRS7B, TMEM11, TMEM11-DT, ENSG00000289453, PDLIM1P2, LINC02693, ENSG00000264245, ENSG00000266050, LINC02002, LOC105371597, WSB1, MIR4522, LINC03146, KSR1, PYY2, TMEM97, TNFAIP1, IFT20, POLDIP2, VMA12,
ENSG00000258924, SARM1, RPS7P1, UNC119, PIGS, BLTP2, RPL23A, TLCD1, TRAF4, AC010761.2, FAM222B, ENSG00000264138, ERAL1, DHRS13, TAOK1, AC068025.1, MIR4523, ENSG00000264031, TP53I13, ENSG00000290082, AC104564.4, CORO6, AC104564.5, SSH2, AC023389.1,
LOC124904117, CPD, GOSR1, AC005562.1, ENSG00000248121, ENSG00000290395, ENSG00000290928, ATAD5, RPS17P3, NF1, MIR4733HG, MIR4733, RN7SL79P, RAB11FIP4, RN7SL45P, ENSG00000278977, MIR365BHG, UTP6, ENSG00000265574, ENSG00000277511, RHOT1, RHBDL3, ENSG00000287506, C17orf75, ZNF207,
MIR632, PSMD11, AC022903.1, CCT6B, ZNF830, LIG3, RFFL, RAD51D, NLE1, AP2B1, RASL10B, TAF15, AC015849.2, 7SK, LOC101927369, PIGW, MYO19, GGNBP2, MRM1, AC243830.3, AATF, ACACA, SYNRG, AC243585.2, AC243571.2,
DDX52, LOC105371757, SOCS7, ARHGAP23, AC006449.1, EPOP, MLLT6, AC006449.2, MIR4726, CISD3, PSMB3, PIP4K2B, CWC25, MIR4727, RPL23, LASP1, LASP1NB, LRRC37A11P, ENSG00000266013, STAC2, ENSG00000265460, MED1, NEUROD2, MIR4728, MIEN1,
GSDMA, PSMD3, ENSG00000265799, NR1D1, MSL1, CASC3, WIPF2, CDC6, RARA, ENSG00000287644, TOP2A, IGFBP4, CCR7, ENSG00000264488, KRT32, RNU2-32P, KRT42P, ENSG00000278954, EIF1, P3H4, FKBP10, NT5C3B, KLHL11, ACLY, ODAD4,
CNP, NKIRAS2, DNAJC7, KCNH4, GHDC, AC099811.5, STAT3, NAGLU, ENSG00000266929, HSD17B1-AS1, MLX, PSMC3IP, AC067852.5, ENSG00000280183, TUBG1, RETREG3, ENSG00000267765, EZH1, RAMP2, RAMP2-AS1, WNK4, PSME3, AARSD1, PTGES3L-AARSD1, RUNDC1,
PTGES3L, RPL27, VAT1, BRCA1, NBR2, NBR1, ENSG00000267002, ENSG00000267340, LINC00910, ARL4D, DHX8, ETV4, LINC02594, WHSC1L2P, DUSP3, ENSG00000267604, MPP3, MPP2, ENSG00000261514, LOC124904152, G6PC3, HDAC5, HROB, TMUB2, ASB16-AS1,
ENSG00000288877, RUNDC3A, RNU6-453P, GRN, GPATCH8, MEIOC, CCDC43, ENSG00000279879, GJC1, KIF18B, ENSG00000267334, NMT1, DCAKD, ACBD4, HEXIM1, AC142472.1, HEXIM2, ENSG00000224505, ENSG00000233483, ENSG00000267278, ENSG00000267446, ARHGAP27, PLEKHM1, ENSG00000291175, ENSG00000264070,
CRHR1, MAPT, KANSL1, KANSL1-AS1, ENSG00000261575, ENSG00000291018, GOSR2, ENSG00000261886, ENSG00000262633, ENSG00000291209, ENSG00000262879, CDC27, ITGB3, ENSG00000259753, EFCAB13, ENSG00000263293, ENSG00000228782, ENSG00000291120, KPNB1, KPNB1-DT, OSBPL7, LRRC46, MRPL10, SCRN2, SP2,
ENSG00000264920, PNPO, ENSG00000234494, CDK5RAP3, NFE2L1, NFE2L1-DT, CBX1, SNX11, TTLL6, CALCOCO2, ATP5MC1, UBE2Z, ENSG00000248278, ZNF652, ZNF652-AS1, PHB1, ENSG00000229944, NGFR, ENSG00000279036, AC027801.3, PDK2, ENSG00000250282, XYLT2, ENSG00000279792, MRPL27,
EME1, LRRC59, ACSF2, RSAD1, LOC101927253, ANKRD40, LUC7L3, AC005920.1, AC005920.3, SPAG9, NME1-NME2, NME1, NME2, MBTD1, UTP18, CA10, ENSG00000263252, TOM1L1, HLF, ENSG00000263096, MMD, TMEM100, PCTP, DGKE, C17orf67,
TRIM25, AC015912.3, SCPEP1, AKAP1, AKAP1-DT, ENSG00000279555, MSI2, MRPS23, CUEDC1, VEZF1, ENSG00000280233, SRSF1, ENSG00000266086, TSPOAP1-AS1, RNF43, ENSG00000285897, MTMR4, ENSG00000289147, SEPTIN4-AS1, SEPTIN4, LOC124904154, ENSG00000290039, RAD51C, TEX14, IGBP1C,
RNU6-518P, TRIM37, LOC124904039, PRR11, SKA2, SMG8, GDPD1, DHX40, CLTC, AC091271.1, VMP1, PTRH2, TUBD1, RPS6KB1, RNFT1, RNFT1-DT, LOC100996660, AC025048.7, CHCT1, ENSG00000213228, APPBP2, ENSG00000259349, LINC02875, METTL2A, TLK2,
ENSG00000265262, AC005972.3, DCAF7, ENSG00000288894, TACO1, MAP3K3, LIMD2, STRADA, CCDC47, DDX42, PSMC5, FTSJ3, GH1, ICAM2, TEX2, DDX5, CEP95, ARHGAP27P1-BPTFP1-KPNA2P3, MIR6080, ENSG00000291117, LRRC37A3, AMZ2P1, RGS9, AXIN2, CEP112,
PSMD12, PITPNC1, NOL11, KPNA2, AMZ2, AC005332.1, PRKAR1A, ABCA5, KCNJ16, KCNJ2, ENSG00000228639, LINC02097, ENSG00000227036, SLC39A11, VCF1, MTNAP1, CDC42EP4, LINC00469, RPL38, RAB37, ENSG00000264659, NHERF1, GRIN2C, FDXR, HID1-AS1,
MRPL58, ATP5PD, KCTD2, ARMC7, JPT1, SUMO2, MRPS7, GGA3, SLC25A19, GRB2, ENSG00000265342, TMEM94, SMIM5, RECQL5, SAP30BP, GALK1, H3-3B, UNK, MIR4738, AC087289.5, TRIM65, AC087289.2, MRPL38, FBF1, ACOX1,
TEN1, TEN1-CDK3, SRP68, FOXJ1, RNF157-AS1, UBALD2, PRPSAP1, SNHG16, AC015802.4, ST6GALNAC2, JMJD6, METTL23, LOC105371899, ENSG00000280122, SEC14L1, SEPTIN9, AC021683.5, TNRC6C, TMC6, IL40, SYNGR2, TK1, AFMID, BIRC5, ENSG00000279886,
ENSG00000267737, SOCS3, SOCS3-DT, ENSG00000267432, CYTH1, LGALS3BP, CANT1, C1QTNF1-AS1, C1QTNF1, CBX8, ENSG00000262772, LINC01978, AC100791.3, GAA, EIF4A3, ENSG00000279259, AC087741.1, SLC26A11, SGSH, RNF213, ENDOV, RNF213-AS1, LOC124904076, AC127496.4, ENSG00000280351,
AC127496.5, BAIAP2, AC115099.1, PVALEF, CEP131, TEPSIN, NDUFAF8, NPLOC4, TSPAN10, CCDC137, OXLD1, HGS, ARL16, SLC25A10, MCRIP1, P4HB, ARHGDIA, PCYT2, SIRT7, PYCR1, ASPSCR1, DUS1L, AC129510.1, SLC16A3, MIR6787,
AC132872.1, LINC01970, TEX19, FOXK2, AC124283.3, ENSG00000265136, WDR45B, ENSG00000279613, FN3KRP, ENSG00000263063, FN3K, TBCD, QTGAL, AC144831.1, THOC1, ENSG00000263884, TYMS, ENSG00000176912, AP001178.1, ENOSF1, SMCHD1, CBX3P2, EMILIN2, ENSG00000289061, MYL12A,
AP005329.3, MYL12B, MYL12-AS1, TGIF1, ENSG00000177337, ENSG00000262001, LINC00667, ENSG00000264575, AP001496.2, L3MBTL4, MTCL1, AP005899.2, NDUFV2, ENSG00000265257, ENSG00000288939, RALBP1, VAPA, AC006238.1, CHMP1B, GNAL, AP005137.2, MPPE1, AP001269.4, AFG3L2, CEP76,
PSMG2, SEH1L, CEP192, ENSG00000266969, AP001198.2, AP005131.2, ESCO1, RBBP8, AC090912.1, MIR4741, CABLES1, RMC1, NPC1, LINC02958, TTC39C, TTC39C-AS1, OSBPL1A, IMPACT, AC007922.3, ZNF521, SS18, TAF4B, KCTD1, AQP4, RNF138,
ENSG00000265008, CCDC178, DTNA, ZNF397, AC011815.2, ZSCAN30, ZNF271P, AC011815.1, ZNF24, ENSG00000267583, INO80C, ENSG00000267140, ENSG00000289891, GALNT1, ELP2, SLC39A6, ENSG00000288917, FHOD3, AC055840.1, LOC124904288, RPL12P40, LINC01902, ENSG00000267097, ENSG00000288545, EPG5,
ATP5F1A, HAUS1, ARK2N, ENSG00000279829, ENSG00000280212, HDHD2, IER3IP1, ENSG00000267228, AC102797.1, ENSG00000279367, SMAD2, RNU6-708P, CTIF, SMAD7, DYM, C18orf32, AC100778.3, MIR1539, RPL17-C18orf32, RPL17, SNORD58B, ACAA2, SCARNA17, ENSG00000252139, ENSG00000267322,
CFAP53, ELAC1, ENSG00000267699, POLI, ENSG00000277324, CCDC68, LINC01929, TCF4, TCF4-AS1, LOC105372126, TXNL1, ST8SIA3, NARS1, ATP8B1-AS1, NEDD4L, ALPK2-AS1, ZNF532, SEC11C, MC4R, RELCH, PIGN, PHLPP1, BCL2, KDSR, KDSR-DT,
VPS4B, SERPINB8, LOC105372165, RNU6-1037P, DSEL, DSEL-AS1, TMX3, CCDC102B, DOK6, AC026585.1, ENSG00000279221, CD226, ENSG00000266304, LINC01910, LOC100421257, CBLN2, TIMM21, FBXO15, CYB5A, AC090398.2, CNDP2, ZNF407, ZNF407-AS1, AC015819.5, ENSG00000266256,
ENSG00000276397, ZNF236, ZNF236-DT, ENSG00000266844, CTDP1, CTDP1-DT, AC068473.5, TXNL4A, RBFA, AC090360.1, C2CD4C, MADCAM1, TPGS1, ENSG00000266933, CDC34, GZMM, BSG, ENSG00000267751, FSTL3, PALM, PTBP1, AC005391.1, WDR18, AC004528.1, ABCA7,
POLR2E, SBNO2, CIRBP, CIRBP-AS1, FAM174C, EFNA2, DAZAP1, RPS15, APC2, C19orf25, REEP6, PCSK4, PLK5, AC027307.1, UQCR11, ENSG00000267059, TCF3, REXO1, CSNK1G2, MKNK2, IZUMO4, MOB3A, PLEKHJ1, SF3A2, TIMM13,
LINC01775, GADD45B, AC092068.2, SLC39A3, ENSG00000267001, ZNF554, ZNF555, ZNF556, ZNF77, ENSG00000288906, AC005944.1, TLE5, GNA15-DT, NCLN, FZR1, MFSD12, AC005786.2, APBA3, MRPL54, ATCAY, DAPK3, EEF2, PIAS4, ZBTB7A, CREB3L3,
SIRT6, ANKRD24, YJU2, ENSG00000280247, MPND, CHAF1A, UBXN6, AC011498.1, HDGFL2, SEMA6B, TIPE1, MYDGF, DPP9, MIR7-3HG, MIR7-3, FEM1A, AC005523.1, TICAM1, UHRF1, SAFB2, SAFB, RPL36, HSD11B1L, MICOS13, CATSPERD,
LONP1, DUS3L, NRTN, ENSG00000289543, NDUFA11, VMAC, ENSG00000267314, ENSG00000267740, RANBP3, RANBP3-DT, RFX2, ENSG00000284490, MLLT1, CLPP, AC011491.3, ALKBH7, GTF2F1, ENSG00000214347, MIR6790, TUBB4A, GPR108, MIR6791, ZNF557, MBD3L3, INSR,
ARHGEF18, ENSG00000267852, PNPLA6, EVI5L, PRR36, MAP2K7, AC010336.1, SNAPC2, TIMM44, AC010336.8, ELAVL1, ENSG00000289255, AC022146.2, CD320, ANGPTL4, HNRNPM, ENSG00000279827, ZNF414, ADAMTS10, ZNF558, MBD3L1, AC008734.2, ZNF317, ZNF699, ZNF559,
ZNF559-ZNF177, ZNF177, ENSG00000283108, ZNF266, ENSG00000287275, ZNF426, ZNF426-DT, ZNF121, ZNF561, ZNF561-AS1, ZNF562, ENSG00000196605, FBXL12, UBL5, OLFM2, ANGPTL6, DNMT1, RAVER1, AC114271.1, TYK2, PDE4A, KEAP1, CDKN2D, QTRT1, DNM2,
MIR638, MIR199A1, CARM1, YIPF2, TIMM29, SMARCA4, LDLR, KANK2, ENSG00000267082, AC011472.3, CCDC159, RAB3D, TMEM205, SWSAP1, AC024575.1, EPOR, PRKCSH, ODAD3, ZNF653, ENSG00000267477, ECSIT, ELOF1, ZNF627, ENSG00000289985, ZNF823,
ZNF441, ZNF491, AC008543.5, ZNF439, ZNF763, ZNF433, ZNF433-AS1, ENSG00000257355, ZNF878, ENSG00000213297, ZNF625, ZNF136, LOC100289333, ZNF44, ZNF442, ZNF799, ENSG00000268744, ZNF443, ENSG00000268870, ZNF709, ENSG00000269755, ENSG00000196826, ZNF564, ZNF791, ZNF490,
MAN2B1, WDR83, DHPS, ENSG00000285589, FBXW9, TNPO2, TRIR, PRDX2, THSD8, RNASEH2A, MAST1, DNASE2, AC020934.2, SYCE2, MIR5695, CALR, DAND5, LYL1, TRMT1, STX10, IER2, YJU2B, MRI1, ZSWIM4, MIR181D,
MIR181C, DCAF15, RFX1, AC022098.4, IL27RA, AC022098.2, MISP3, ADGRL1, DDX39A, PTGER1, GIPC1, DNAJB1, TECR, MIR639, ADGRE3, ZNF333, HACL2, BRD4, AKAP8, AC005785.1, AKAP8L, WIZ, MIR1470, TPM4, ENSG00000279198,
FAM32A, C19orf44, CALR3, CHERP, AC008764.6, TMEM38A, SMIM7, ENSG00000268790, F2RL3, OCEL1, NR2F6, BABAM1, ENSG00000269307, ANKLE1, MRPL34, ANO8, GTPBP3, BST2, BISPR, PGLS, PGLS-DT, COLGALT1, MAP1S, RPL18A, CCDC124,
KCNN1, ARRDC2, MAST3, PIK3R2, ENSG00000268173, IFI30, MPV17L2, RAB3A, AC005759.1, PDE4C, JUND, MIR3188, LSM4, PGPEP1, GDF15, MIR3189, SSBP4, ISYNA1, FKBP8, TMEM59L, CRTC1, COPE, DDX49, HOMER3, ENSG00000269019,
SLC25A42, TMEM161A, NR2C2AP, SUGP1, MAU2, GATAD2A, PBX4, ATP13A1, ZNF101, ZNF14, ENSG00000266904, ZNF56P, ZNF506, ENSG00000267581, ZNF253, ZNF682, ENSG00000267383, ZNF737, ZNF430, ZNF431, ZNF708, ZNF738, ZNF43, ZNF730, ENSG00000269107,
ENSG00000283201, AC092329.4, ZNF91, ZNF675, ZNF681, ZNF254, AC092279.1, LINC00662, LINC02987, UQCRFS1, UQCRFS1-DT, CCNE1, AC005597.1, ENSG00000280061, ENSG00000267760, AC020912.1, LINC01791, NUDT19, ENSG00000267475, CEP89, FAAP24, AC008738.1, ENSG00000289378, CEBPG, PEPD
